Gene list: toxemia of pregnancy
Species: Homo sapiens
Database: Harmonizome dataset HPO Gene-Disease Associations
Description: Pregnancy-induced toxic reactions of the mother that can be as harmless as slight Maternal hypertension or as life threatening as Ecplamsia. (Human Phenotype Ontology, HP_0100603)
Link: http://compbio.charite.de/hpoweb/showterm?id=HP:0100603
Set type: phenotype
Association: gene-phenotype associations by mapping disease genes to disease phenotypes
Measurement: association by data aggregation

Genes (11):
- LMNA (lamin A/C)
- F5 (coagulation factor V)
- LBR (lamin B receptor)
- PPARG (peroxisome proliferator activated receptor gamma)
- NR3C2 (nuclear receptor subfamily 3 group C member 2)
- HBA2 (hemoglobin subunit alpha 2)
- HBA1 (hemoglobin subunit alpha 1)
- HDAC8 (histone deacetylase 8)
- PPP1R3A (protein phosphatase 1 regulatory subunit 3A)
- CORIN (corin, serine peptidase)
- STOX1 (storkhead box 1)
